multiple synostoses syndrome 1
Rattus norvegicus, Alliance of Genome Resources disease annotations

A multiple synostoses syndrome is characterized by multiple joint fusions, usually commencing in the hands, conductive deafness, and characteristic facial features, including a broad, tubular-shaped nose and a thin upper vermilion and that has material basis in heterozygous mutation in the NOG gene on chromosome 17q22.

Identifier: DOID:0081317
Synonyms: DEAFNESS-SYMPHALANGISM SYNDROME OF HERRMANN; FACIOAUDIOSYMPHALANGISM SYNDROME; SYMPHALANGISM-BRACHYDACTYLY SYNDROME; SYNOSTOSES, MULTIPLE, WITH BRACHYDACTYLY; SYNS1; WL SYNDROME
Parent terms: is a brachydactyly; is a multiple synostoses syndrome; is a Distal Symphalangism; is a Deafness
Evidence codes: IEA electronic annotation

Associated genes (2):
- Gdf5 (growth differentiation factor 5): implicated via orthology, IEA based on GDF5 (Hsa)
- Nog (noggin): implicated via orthology, IEA based on NOG (Hsa)
